Pinus radiata: curated Gene Ontology annotations
Source: UniProt-GOA
Evidence codes: ISS sequence or structural similarity

cinnamyl-alcohol dehydrogenase activity (molecular function, GO:0045551)
- CAD (Probable cinnamyl alcohol dehydrogenase): enables, ISS

coniferyl-alcohol dehydrogenase activity (molecular function, GO:0050268)
- CAD: enables, ISS
